Compound: NICKEL
Species: Homo sapiens
Database: DSigDB
Evidence: text mining of abstracts

Genes named with it (58):
- CASP9 (caspase 9): PMID 24535170, 21843586, 20577783, 23828170, 21382431
- GTF2A1L (general transcription factor IIA subunit 1 like): PMID 22109737, 24681220, 23142754, 24898970, 21691833, 24481534
- IL4 (interleukin 4): PMID 21701121, 21173747, 20484930, 24173176, 23078622, 21569788
- CFB (complement factor B): PMID 24725054, 24377699, 24915842, 22191096, 24578669, 24600692
- KRT6B (keratin 6B): PMID 22254308, 22447496, 22849085, 23433838, 24703485, 22677014
- NELFCD (negative elongation factor complex member C/D): PMID 24035598, 24768652, 23067003, 24487305, 24499286
- CASP3 (caspase 3): PMID 22766714, 22172632, 21376802, 24627639, 21843586, 19538462
- DNER (delta/notch like EGF repeat containing): PMID 23447969, 21553036, 19369062, 24480601, 19821594, 21456208
- GPX1 (glutathione peroxidase 1): PMID 21305849, 20813407, 19821026, 24394944, 22444726, 22534063
- HMGN4 (high mobility group nucleosomal binding domain 4): PMID 21243148, 24243804, 21431157, 20680223, 23838704, 24894607
- MAOB (monoamine oxidase B): PMID 20461263, 23258432, 24699982, 23460131, 22763781, 21344111
- ATP1B1 (ATPase Na+/K+ transporting subunit beta 1): PMID 23760902, 23399544, 20064527, 20064527, 20971118, 23712873
- IL6 (interleukin 6): PMID 21345390, 21173747, 22287454, 24386277, 21569788, 23788631
- IL13 (interleukin 13): PMID 20565504, 20378005, 23067003, 24173176, 23078622, 24499286
- TNF (tumor necrosis factor): PMID 21195277, 20951213, 20653335, 22287454, 24364945, 24688624
- ALB (albumin): PMID 21796966, 20384453, 20384453, 21143014, 21143014, 21741339
- CDKN2A (cyclin dependent kinase inhibitor 2A): PMID 21565688, 24806561, 22410783, 22410783, 22410783, 22410783
- IL10 (interleukin 10): PMID 21701121, 23527730, 24173176, 23078622, 21569788
- DDR2 (discoidin domain receptor tyrosine kinase 2): PMID 20066223, 21166815, 21329569, 22283138, 21909780, 22660774
- TRAPPC9 (trafficking protein particle complex subunit 9): PMID 22393584, 24749193, 23379942, 23454465, 24645543, 21497904
- TLR4 (toll like receptor 4): PMID 20711192, 20711192, 21698426, 24394214, 24080332, 21473897
- ACHE (acetylcholinesterase (Yt blood group)): PMID 22442001, 24853134, 21937214, 21496282, 21360057, 20800282
- ROS1 (ROS proto-oncogene 1, receptor tyrosine kinase): PMID 22172632, 21864811, 21972520, 20575514, 20730162, 24858638
- POLD4 (DNA polymerase delta 4, accessory subunit): PMID 20112989, 21843586, 23536762, 21837363, 24281075
- ATP8A2 (ATPase phospholipid transporting 8A2): PMID 23727075, 23399544, 24729073, 20200219, 20493934, 21421401
- SNRPB (small nuclear ribonucleoprotein polypeptides B and B1): PMID 22019397, 20453336, 20605682, 24710619, 21215984, 22092157
- MTG1 (mitochondrial ribosome associated GTPase 1): PMID 22085337, 22276211, 24115911, 21262365, 21239585, 24338018
- UBL4A (ubiquitin like 4A): PMID 22538316, 22538316, 19839048, 22444726, 22534063, 24915613
- REXO1L1P (REXO1 like 1, pseudogene): PMID 21216094, 21108143, 24287009, 21373924, 20674048, 22444726
- SLC7A1 (solute carrier family 7 member 1): PMID 21486220, 24870880, 21972520, 20800282, 22854517, 21603885
- HBB (hemoglobin subunit beta): PMID 22697085, 19952438, 20379569, 24067234, 21455261, 23198410
- IL2 (interleukin 2): PMID 21701121, 20518734, 23527730, 24173176, 23078622, 21569788
- CYLD (CYLD lysine 63 deubiquitinase): PMID 23646660, 21456282, 24266212, 22307412, 22456275, 23755637
- TP53 (tumor protein p53): PMID 24691273, 24691273, 20237193, 21466819, 20577783, 22982072
- F3 (coagulation factor III, tissue factor): PMID 20064616, 21455261, 21678080, 20646482, 20420522, 23896426
- GCK (glucokinase): PMID 23645079, 22975182, 23519063, 21951292, 20933549
- BCL2L1 (BCL2 like 1): PMID 22245127, 22245127, 20391133, 20112989, 23828460, 21837363
- ISYNA1 (inositol-3-phosphate synthase 1): PMID 23463385, 23788629, 23415871, 23788631, 22571318
- MPO (myeloperoxidase): PMID 21899114, 23271623, 20206384, 21536422, 22566208, 22167955
- RNASEH2A (ribonuclease H2 subunit A): PMID 20024794, 24691273, 24691273, 24691273, 21843586, 23536762
- DECR1 (2,4-dienoyl-CoA reductase 1): PMID 21108143, 23097079, 23288593, 20422167, 22039508, 22444726
- CXCR1 (C-X-C motif chemokine receptor 1): PMID 24712743, 21603681, 21520927, 21836321, 22359347, 24428154
- TBX1 (T-box transcription factor 1): PMID 24905968, 24681220, 20359033, 24889679, 23865570, 24413465
- NONO (non-POU domain containing octamer binding): PMID 23216160, 22045417, 21770389, 23127505, 21575724
- NR4A3 (nuclear receptor subfamily 4 group A member 3): PMID 23246939, 21553036, 22682798, 23657897, 23188191, 20579685
- LDHA (lactate dehydrogenase A): PMID 21186070, 21996445, 21215972, 19947917, 22642288, 21376802
- SOD1 (superoxide dismutase 1): PMID 23645680, 20575514, 20461826, 23214928, 24157268, 23973866
- HPD (4-hydroxyphenylpyruvate dioxygenase): PMID 21690044, 23473826, 24989299, 21054265, 21735257, 24076468
- HSPA4 (heat shock protein family A (Hsp70) member 4): PMID 23591161, 21723287, 21703980, 22202651, 22005844
- PLXNA3 (plexin A3): PMID 23719851, 23985048, 20662514, 22727406, 22033425, 21830807
- MINDY3 (MINDY lysine 48 deubiquitinase 3): PMID 21637971, 20464550, 21220298, 22705589, 20730631, 23597961
- PHETA1 (PH domain containing endocytic trafficking adaptor 1): PMID 19629472, 21720839, 23590441, 24915613, 22486752
- F9 (coagulation factor IX): PMID 22489284, 21974778, 20518734, 24486813, 21536422, 21280128
- BCL2 (BCL2 apoptosis regulator): PMID 22245127, 20391133, 22210268, 20112989, 24394944, 20577783
- SETD2 (SET domain containing 2, histone lysine methyltransferase): PMID 21828359, 22910906, 24577088, 23788631, 21401309, 22648416
- CD8A (CD8 subunit alpha): PMID 24703602, 20518734, 24533050, 25058585, 19758337
- IL27 (interleukin 27): PMID 20597929, 23056446, 23056446, 24173176, 23078622, 24125475
- OPTN (optineurin): PMID 21257809, 21345390, 23844176, 21996445, 23090859, 21332300
